Organism: Homo sapiens
Source: Harmonizome dataset Pathway Commons Protein-Protein Interactions
Set type: interacting protein
Association: protein-protein associations from low-throughput or high-throughput protein-protein interaction data
Measurement: association by data aggregation

Genes (35):
APP ATXN3 CYLD GTF2I KCTD10 KRT77 MAGEA11 MAVS NMRAL1 PJA1 RBCK1 RFFL RNF126 RNH1 SEH1L TGM3 TRAF3 TRAF6 TRIM2 TRIM25 TRIM26 TRIM27 TRIM39 TRIM5 TRIM54
TRIM55 TRIM63 TRIM8 UBC UBE2N USP13 USP21 USP28 USP32 USP5

Gene set: OTUB2
OTU deubiquitinase, ubiquitin aldehyde binding 2. This gene encodes one of several deubiquitylating enzymes. Ubiquitin modification of proteins is needed for their stability and function; to reverse the process, deubiquityling enzymes remove ubiquitin. This protein contains an OTU domain and binds Ubal (ubiquitin aldehyde); an active cysteine protease site is present in the OTU domain. [provided by RefSeq, Aug 2011] (NCBI Entrez Gene Database, 78990)
Link: http://www.ncbi.nlm.nih.gov/gene/78990
